Transcription factor: FERD3L (Fer3 like bHLH transcription factor)
Species: Homo sapiens
Database: ChEA3 tissue library, breast
Content: genes co-expressed with the factor in samples of this tissue

Co-expressed genes (300):
IL17A, TRBV5-8, SLC2AXP1, CER1, POLD2P1, MTCL1P1, RP11-346J10.2, CDRT15P5, RPL7L1P7, RP11-101E5.2, AC009892.5, CTB-83J4.3, HCG19P, RP11-524L6.3, ARAFP1, RP11-750I4.2, CEACAMP1, LINC00265-3P, EIF4E2P1, IGHVII-51-2, DUSP12P1, RP11-529O20.2, RP11-104D21.1, CTC-459F4.7, RP11-109N23.1,
RFPL4AP5, SLC25A1P3, CRYGA, AC079325.5, OR4B2P, RP11-467P22.5, SMIM23, RP11-107P7.2, NUTF2P2, MLN, SSU72L3, RP11-612J15.3, RP13-225O21.5, AC024082.3, CTD-2230M5.3, AC007253.1, RP11-241N4.2, ARHGAP9, FOXS1, AC097359.2, RP11-149P14.1, VN1R34P, OR4C15, CENPVL3, OR52E3P,
UBL5P3, CTB-47B8.5, RP11-419N10.5, EIF4BP1, RTL3, OR4A13P, RP11-60C6.5, RPSAP6, CCNL2P1, BRD7P5, PHLDB3, OR2A15P, ACTN4P1, TRBV12-2, RP11-61D1.3, NOS2P2, PRSS44P, RP3-388M5.8, KRTAP13-5P, EEF1GP6, CST8, AC008984.5, GS1-466O4.5, UTF1, AL591704.9,
TFAP2E, AC105052.1, RP11-656A10.1, AKAP14, TPMTP4, RP11-448N11.1, ELOCP23, SSU72L4, OR4F8P, BIN2P2, KRT16P1, RP11-455J15.1, RP11-713P14.1, OR1AA1P, SPATA31A6, FAM86GP, CTD-2526L21.2, CPXCR1, ANKRD34B, RP11-983C2.1, INSYN2B, NUTF2P6, CTB-52I2.3, TTC24, HMGN2P41,
OR10G9, INCA1, RP11-185N2.1, RP11-109N23.6, GOLGA8UP, DEFB135, RP11-7G12.2, POLR2J2, RP11-82K18.2, CTC-457E21.4, RPL7P52, UNC93A, ZNF733P, DEFA11P, SLAMF6P1, RBMX2P1, GUSBP8, VN1R8P, RP11-493E3.2, CTC-457E21.5, GOLGA8G, ACP7, OR2J4P, RP11-169D4.3, PSMA8,
RP11-701B6.1, RP11-25J3.2, RP11-98L5.4, RP11-524L6.2, RP11-40H20.5, GOLGA8F, AC083760.1, XIRP1, RPS10P21, HMGB1P48, RPL21P8, RP11-346J10.3, RP11-1259L22.2, MRPL51P2, OR4C16, IGHV8-51-1, XXBAC-BPGBPG34I8.1, PPP1R2C, OR5AO1P, NAT8, ARL2BPP4, SLC25A1P1, ATP5PBP2, RP11-123M21.2, CH17-60O17.1,
RPL7P61, RETREG2, RP5-890O15.3, RP11-451H23.2, RP11-795H16.2, RP11-588H23.5, KRT18P60, RPL7P40, RP11-684B2.5, KLF8P1, HNRNPA3P13, RP11-45P15.2, HNRNPA1P45, KRT16P3, IFNA17, RP11-476B13.2, RP11-272L13.2, BCO1, RBMXP2, RP11-229P13.27, NTF6G, IFNL3P1, RPS15AP34, FAM187B, DEFB108C,
MTND1P22, ELK1, NPM1P28, CTD-2331H12.5, AC093698.1, AC004953.1, HEXIM1, AC005477.1, CTD-3116E22.6, ADAM20, HCFC2P1, RP11-136I13.2, KRT8P1, RP11-479F13.1, RP5-849H19.2, GRM5, LCORL, IGHV3-52, RP11-134L4.2, AC092835.2, RP11-327P2.7, SPDYE7P, CXXC1P1, VN1R9P, RPLP0P11,
RP11-429H5.1, SAP18P1, CTRC, RP11-132J14.3, RP11-144A16.3, FOXN1, SENP3, ZNF771, PAICSP5, RP3-432I18.1, ISL1, TIMP4, OR11K1P, KCNG1, RP4-597N16.1, TCL1B, CACNA1S, DACH2, ATP5MGP4, ARRB2, CTD-2021A8.3, RP11-355K23B.1, HIGD1AP4, IGHV3-50, DCDC2C,
PRSS45P, APLNR, KNDC1, LY6G5C, PRSS42P, UNC93B4, RP11-101E19.7, LPA, RP11-74D3.2, JUND, RP11-107P7.6, OR1L4, EMX1, RP11-706C16.13, RP1-232L24.2, PRAMEF27, OPRL1, KRTAP4-6, SLC25A5P6, ALAS1, CTD-2026D20.3, LL0XNC01-39B3.1, CTD-2325K12.1, FAM86LP, RP11-744K17.3,
RP11-1152B5.1, OR2AI1P, KLF18, VWA2, RP11-267D19.2, RPL21P126, HCG27, TRBV7-8, CGB3, RP11-380N8.6, CTD-2313N18.8, IGHV3OR16-13, RP11-864J10.2, TRBV10-1, RP11-483E23.4, RP11-347H15.1, RP11-139F4.2, SPATA31A7, GIP, AC011290.5, RP11-296L22.7, RP11-736G13.2, C2orf69P4, PNPT1P1, RP11-560O20.1,
TLCD5, CTC-235G5.2, TMPRSS11BNL, IMMP1LP1, MRPS21P7, RP11-133K1.1, CALHM5, DUSP15, RPS3AP49, TUBB4BP7, KIF26B, TRIM75, RP11-526D8.7, POP4, OR51H2P, RP1-272E8.2, AC090286.2, OR10G4, PRAMEF25, RP11-609L23.2, TNPO1P3, PRSS57, ISX, BCAP31P1, OR2A12
